Disease: hereditary systemic amyloidosis 2
Species: Mus musculus
Database: Alliance of Genome Resources disease annotations
Description: An amyloidosis that is characterized by the abnormal deposition of amyloid proteins that is located in the visceral organs, primarily the kidneys.
Identifier: DOID:0050636
Synonyms: AMYLD2; amyloidosis 8; amyloidosis VIII; familial renal amyloidosis; familial visceral amyloidosis; FAMILIAL VISCERAL AMYLOIDOSIS, OSTERTAG TYPE
Parent terms: is a autosomal dominant disease; is a Familial Amyloidosis
Evidence codes: IEA electronic annotation

Associated genes (5):
- Fga (fibrinogen alpha chain): implicated via orthology, IEA based on FGA (Hsa)
- Lyz3 (lysozyme 3): implicated via orthology, IEA based on LYZ (Hsa)
- B2m (beta-2 microglobulin): implicated via orthology, IEA based on B2M (Hsa)
- Lyz2 (lysozyme 2): implicated via orthology, IEA based on LYZ (Hsa)
- Lyz1 (lysozyme 1): implicated via orthology, IEA based on LYZ (Hsa)
